Organism: Mus musculus
Source: miEAA, miRPathDB GO Molecular function mature

microRNAs (9):
mmu-miR-152-3p, mmu-miR-148b-3p, mmu-miR-1960, mmu-miR-582-5p, mmu-miR-488-3p, mmu-miR-669g, mmu-miR-148a-3p, mmu-miR-323-3p, mmu-miR-33-5p

microRNA set: ion gated channel activity
